Organism: Mus musculus
Source: Mouse Genome Informatics, Mammalian Phenotype annotations of single-gene genotypes

Genes whose perturbation gives this phenotype (28):
- A4gnt (alpha-1,4-N-acetylglucosaminyltransferase): A4gnt<tm1Jnaka>/A4gnt<tm1Jnaka> PMID:22307328
- Aire (autoimmune regulator): Aire<tm1Mmat>/Aire<tm1Mmat> PMID:15699112
- Atp4a (ATPase, H+/K+ exchanging, gastric, alpha polypeptide): Atp4a<tm1.1Ocalv>/Atp4a<tm1.1Ocalv> PMID:27491072
- Atp4b (ATPase, H+/K+ exchanging, beta polypeptide): Atp4b<tm1Ird>/Atp4b<tm1Ird> PMID:10464136
- Ca9 (carbonic anhydrase 9): Car9<tm1Spas>/Car9<tm1Spas> PMID:12454846
- Cckbr (cholecystokinin B receptor): Cckbr<tm1Tom>/Cckbr<tm1Tom> PMID:8876222
- Cep135 (centrosomal protein 135): Cep135<em2Mama>/Cep135<em2Mama> PMID:34237032
- Cldn18 (claudin 18): Cldn18<tm1Lex>/Cldn18<tm1Lex> PMID:23299504
- Cybb (cytochrome b-245, beta polypeptide): Cybb<tm1Din>/Cybb<tm1Din> PMID:10982764
- Dcn (decorin): Dcn<tm1Ioz>/Dcn<tm1Ioz> PMID:10077642
- Foxl1 (forkhead box L1): Foxl1<tm1Khk>/Foxl1<tm1Khk> PMID:9203584
- Fut7 (fucosyltransferase 7): Fut7<tm1Brs>/Fut7<tm1Brs> PMID:10982764
- Gast (gastrin): Gast<tm1Tcw>/Gast<tm1Tcw> PMID:9287997; Gast<tm1Lcs>/Gast<tm1Lcs> PMID:15735748
- Gkn2 (gastrokine 2): Gkn2<tm1.1(KOMP)Vlcg>/Gkn2<tm1.1(KOMP)Vlcg> PMID:26974160
- Hrh2 (histamine receptor H2): Hrh2<tm1Wtn>/Hrh2<tm1Wtn> PMID:10862789
- Il6st (interleukin 6 signal transducer): Il6st<tm1Ern>/Il6st<tm1Ern> PMID:12219085
- Inha (inhibin alpha): Inha<tm1Bay>/Inha<tm1Bay> PMID:8090730
- Iqgap1 (IQ motif containing GTPase activating protein 1): Iqgap1<tm1Aber>/Iqgap1<tm1Aber> PMID:10611248
- Mcoln1 (mucolipin 1): Mcoln1<tm1Sasl>/Mcoln1<tm1Sasl> PMID:17924347
- Ocln (occludin): Ocln<Gt(ROSA)39Tshi>/Ocln<Gt(ROSA)39Tshi> PMID:16679411; Ocln<tm1Tshi>/Ocln<tm1Tshi> PMID:16679411
- Rag2 (recombination activating gene 2): Rag2<tm1Fwa>/Rag2<tm1Fwa> PMID:10982764
- Rnf43 (ring finger protein 43): Rnf43<em1Mage>/Rnf43<em1Mage> PMID:30380024; Rnf43<em2Mage>/Rnf43<em2Mage> PMID:30380024
- Runx3 (runt related transcription factor 3): Runx3<tm1Yg>/Runx3<tm1Yg> PMID:15514019
- Slc9a4 (solute carrier family 9 (sodium/hydrogen exchanger), member 4): Slc9a4<tm1Ges>/Slc9a4<tm1Ges> PMID:15684419
- Spdef (SAM pointed domain containing ets transcription factor): Spdef<tm1Shiv>/Spdef<tm1Shiv> PMID:20801882
- Tff1 (trefoil factor 1): Tff1<tm1Mrio>/Tff1<tm1Mrio> PMID:12768581
- Tff2 (trefoil factor 2 (spasmolytic protein 1)): Tff2<tm1Tcw>/Tff2<tm1Tcw> PMID:11805131
- Ttc7 (tetratricopeptide repeat domain 7): Ttc7<fsn>/Ttc7<fsn> PMID:1325193

Further genes annotated to more specific terms (46):
- Krt4 (keratin 4)
- Sytl2 (synaptotagmin-like 2)
- Nkx6-3 (NK6 homeobox 3)
- Vsig1 (V-set and immunoglobulin domain containing 1)
- Slc26a9 (solute carrier family 26, member 9)
- Ccpg1 (cell cycle progression 1)
- Ca2 (carbonic anhydrase 2)
- Agr2 (anterior gradient 2)
- Snx10 (sorting nexin 10)
- Slc9a1 (solute carrier family 9 (sodium/hydrogen exchanger), member 1)
- Smad1 (SMAD family member 1)
- Erbb3 (erb-b2 receptor tyrosine kinase 3)
- Ppt2 (palmitoyl-protein thioesterase 2)
- Cyld (CYLD lysine 63 deubiquitinase)
- Gpx7 (glutathione peroxidase 7)
- Sst (somatostatin)
- Cntn1 (contactin 1)
- Tgfb1 (transforming growth factor, beta 1)
- Grhl3 (grainyhead like transcription factor 3)
- Kl (klotho)
- Fgf10 (fibroblast growth factor 10)
- Hnf1a (HNF1 homeobox A)
- Wipf1 (WAS/WASL interacting protein family, member 1)
- Kcnq1 (potassium voltage-gated channel, subfamily Q, member 1)
- Ezr (ezrin)
- Sharpin (SHANK-associated RH domain interacting protein)
- Smad4 (SMAD family member 4)
- Trim50 (tripartite motif-containing 50)
- Pgc (progastricsin (pepsinogen C))
- Trp63 (transformation related protein 63)
- Plg (plasminogen)
- Slc9a2 (solute carrier family 9 (sodium/hydrogen exchanger), member 2)
- Atp2a2 (ATPase, Ca++ transporting, cardiac muscle, slow twitch 2)
- Kitl (kit ligand)
- Bhlha15 (basic helix-loop-helix family, member a15)
- Sec23b (SEC23 homolog B, COPII coat complex component)
- Shh (sonic hedgehog signaling molecule)
- Keap1 (kelch-like ECH-associated protein 1)
- Kcne2 (potassium voltage-gated channel, Isk-related subfamily, gene 2)
- Neurog3 (neurogenin 3)
- Hhip (Hedgehog-interacting protein)
- Slc4a2 (solute carrier family 4 (anion exchanger), member 2)
- Gdf11 (growth differentiation factor 11)
- Pdx1 (pancreatic and duodenal homeobox 1)
- Nfkb2 (nuclear factor of kappa light polypeptide gene enhancer in B cells 2, p49/p100)
- Thbs1 (thrombospondin 1)

Phenotype: abnormal stomach mucosa morphology
any structural anomaly of the mucous layer of the stomach wall which contains the gastric pits and glands, and consists of epithelium, lamina propria, and the muscularis mucosae
Identifier: MP:0010792
Synonyms: abnormal gastric mucosa; abnormal gastric mucosa morphology; abnormal mucosa of stomach; abnormal stomach mucus membrane morphology
Parent terms: is a abnormal stomach wall morphology
Child terms with annotated genes: abnormal stomach epithelium morphology (36); gastric ulcer (5); abnormal gastric gland morphology (32); abnormal gastric surface mucous cell morphology (8); disorganized stomach mucosa (3); stomach mucosa hyperplasia (11)
